# DNA recombination and repair protein Rad51, C-terminal

Organism: Homo sapiens
Source: Harmonizome dataset InterPro Predicted Protein Domain Annotations
Set type: protein domain
Association: protein-protein domain associations by sequence similarity to domain signatures
Measurement: association by computational motif search

Genes (7):
- RAD51D (RAD51 paralog D)
- RAD51 (RAD51 recombinase)
- XRCC2 (X-ray repair cross complementing 2)
- DMC1 (DNA meiotic recombinase 1)
- RAD51C (RAD51 paralog C)
- RAD51B (RAD51 paralog B)
- XRCC3 (X-ray repair cross complementing 3)

Link: https://www.ebi.ac.uk/interpro/entry/IPR013632
